# microtubule cytoskeleton (GO:0015630)

Organism: Mus musculus
Source: miEAA, GO Annotations indirect mature

microRNAs (255):
mmu-miR-467f mmu-miR-136-5p mmu-miR-804 mmu-miR-143-5p mmu-miR-34c-5p mmu-miR-376c-3p mmu-let-7b-5p mmu-miR-190a-5p mmu-miR-466l-3p mmu-miR-200c-3p mmu-miR-202-3p mmu-miR-200b-3p mmu-miR-466a-5p mmu-miR-5101 mmu-miR-1a-3p mmu-miR-541-5p mmu-miR-124-3p mmu-miR-1198-5p mmu-miR-5119 mmu-miR-466o-3p mmu-miR-342-5p mmu-miR-138-5p mmu-miR-181b-5p mmu-miR-216b-5p mmu-miR-105
mmu-miR-883b-3p mmu-miR-302a-3p mmu-miR-182-5p mmu-miR-693-3p mmu-miR-23b-3p mmu-miR-466n-3p mmu-miR-3473d mmu-miR-568 mmu-miR-323-3p mmu-miR-449a-5p mmu-miR-881-3p mmu-miR-883a-5p mmu-miR-539-5p mmu-miR-28a-5p mmu-miR-363-5p mmu-miR-181a-5p mmu-miR-1981-5p mmu-miR-7a-5p mmu-miR-149-5p mmu-miR-214-3p mmu-miR-673-5p mmu-miR-292a-3p mmu-miR-29b-1-5p mmu-miR-669m-3p mmu-miR-3471
mmu-miR-470-5p mmu-miR-23a-3p mmu-miR-1195 mmu-miR-1946b mmu-miR-511-3p mmu-miR-876-3p mmu-miR-185-5p mmu-miR-3470a mmu-miR-669c-3p mmu-miR-466k mmu-miR-544-3p mmu-miR-195a-5p mmu-miR-204-5p mmu-miR-30e-5p mmu-miR-1894-3p mmu-miR-466d-5p mmu-miR-669b-5p mmu-miR-3473a mmu-miR-1933-3p mmu-miR-210-3p mmu-miR-1199-5p mmu-miR-759 mmu-miR-3110-5p mmu-miR-677-5p mmu-miR-380-5p
mmu-miR-294-3p mmu-miR-709 mmu-miR-324-3p mmu-miR-875-3p mmu-miR-126a-5p mmu-miR-466c-3p mmu-let-7i-5p mmu-miR-374b-5p mmu-miR-463-3p mmu-miR-466b-3p mmu-miR-291a-3p mmu-miR-1946a mmu-miR-362-5p mmu-miR-1193-5p mmu-miR-1964-5p mmu-miR-466f-3p mmu-miR-466e-5p mmu-miR-547-3p mmu-miR-3072-3p mmu-miR-3077-3p mmu-miR-708-5p mmu-let-7d-5p mmu-miR-3087-3p mmu-miR-683 mmu-miR-5114
mmu-miR-466p-3p mmu-miR-143-3p mmu-miR-703 mmu-miR-434-3p mmu-miR-669f-3p mmu-miR-132-3p mmu-miR-3572-3p mmu-miR-302b-3p mmu-miR-3105-3p mmu-miR-211-5p mmu-miR-3106-5p mmu-miR-876-5p mmu-miR-342-3p mmu-miR-200a-3p mmu-miR-3064-5p mmu-miR-1968-5p mmu-miR-1941-3p mmu-miR-295-3p mmu-miR-24-3p mmu-miR-290a-5p mmu-miR-425-5p mmu-miR-140-5p mmu-miR-1961 mmu-miR-144-3p mmu-miR-3059-5p
mmu-miR-3470b mmu-miR-223-3p mmu-miR-10a-5p mmu-miR-27a-3p mmu-miR-290a-3p mmu-miR-340-5p mmu-miR-449b mmu-miR-5136 mmu-miR-449c-5p mmu-miR-15b-5p mmu-miR-183-5p mmu-miR-122-5p mmu-miR-466p-5p mmu-miR-762 mmu-miR-1264-3p mmu-miR-3084-3p mmu-miR-362-3p mmu-miR-7b-5p mmu-miR-466q mmu-miR-19a-3p mmu-miR-139-5p mmu-miR-128-3p mmu-miR-339-5p mmu-miR-450b-5p mmu-let-7f-5p
mmu-miR-155-5p mmu-miR-34a-5p mmu-miR-379-5p mmu-miR-1896 mmu-miR-706 mmu-miR-546 mmu-miR-467a-5p mmu-miR-297c-5p mmu-miR-702-3p mmu-miR-101b-3p mmu-miR-15a-5p mmu-miR-1b-5p mmu-miR-493-3p mmu-miR-3100-3p mmu-miR-466l-5p mmu-miR-504-5p mmu-miR-34b-5p mmu-miR-3071-5p mmu-miR-712-5p mmu-miR-369-3p mmu-miR-145a-5p mmu-miR-3074-5p mmu-miR-298-5p mmu-miR-297b-3p mmu-miR-3066-5p
mmu-miR-10b-5p mmu-miR-590-3p mmu-miR-21a-5p mmu-miR-9-5p mmu-miR-322-5p mmu-miR-466e-3p mmu-miR-509-5p mmu-miR-429-3p mmu-miR-203-3p mmu-let-7e-5p mmu-let-7g-5p mmu-miR-302d-3p mmu-miR-3082-5p mmu-miR-582-5p mmu-miR-674-5p mmu-miR-16-5p mmu-miR-713 mmu-let-7c-5p mmu-miR-3474 mmu-miR-150-5p mmu-miR-3089-5p mmu-miR-129-2-3p mmu-miR-758-3p mmu-miR-3090-3p mmu-miR-5125
mmu-miR-344d-3p mmu-miR-17-5p mmu-miR-466a-3p mmu-miR-741-3p mmu-miR-19b-3p mmu-miR-5127 mmu-miR-410-3p mmu-miR-466i-5p mmu-miR-1955-5p mmu-miR-377-3p mmu-miR-26a-5p mmu-miR-1931 mmu-miR-3102-3p mmu-miR-1187 mmu-miR-5135 mmu-miR-453 mmu-miR-692 mmu-miR-467g mmu-miR-466d-3p mmu-miR-199a-3p mmu-miR-691 mmu-miR-292a-5p mmu-miR-216a-5p mmu-miR-882 mmu-let-7a-5p
mmu-miR-665-3p mmu-miR-883a-3p mmu-miR-1188-5p mmu-miR-329-3p mmu-miR-466i-3p mmu-miR-344e-3p mmu-miR-1192 mmu-miR-1971 mmu-miR-101a-3p mmu-miR-125a-5p mmu-miR-3085-3p mmu-miR-466m-3p mmu-miR-760-3p mmu-miR-205-5p mmu-miR-5106 mmu-miR-495-3p mmu-miR-3076-5p mmu-miR-3473c mmu-miR-1958 mmu-miR-297a-5p mmu-miR-297b-5p mmu-miR-98-5p mmu-miR-466g mmu-miR-129-1-3p mmu-miR-27b-3p
mmu-miR-875-5p mmu-miR-1904 mmu-miR-129-5p mmu-miR-3060-3p mmu-miR-301b-3p
